Organism: Homo sapiens
Source: Probes & Drugs

Targets (8):
- AURKB (aurora kinase B): inhibitor; biochemical pActivity 6.07
- CCNA1 (cyclin A1): biochemical pActivity 5.1
- CCNA2 (cyclin A2): biochemical pActivity 5.1
- CDK2 (cyclin dependent kinase 2): biochemical pActivity 5.1
- FLT3 (fms related receptor tyrosine kinase 3): inhibitor; biochemical pActivity 6.35
- NTRK1 (neurotrophic receptor tyrosine kinase 1): biochemical pActivity 8.22; cellular pActivity 8.22
- PIK3CD (phosphatidylinositol-4,5-bisphosphate 3-kinase catalytic subunit delta): inhibitor; biochemical pActivity 6.7
- RPS6KA4 (ribosomal protein S6 kinase A4): inhibitor; biochemical pActivity 6.01

Compound: GR105659X
